Organism: Homo sapiens
Source: Enrichr library Rummagene signatures
Set type: gene sets mined from supplementary tables of open-access papers
Resource: https://rummagene.com/

Labelled up (45):
ABCA12, AEBP1, APOE, BNC2, CLIP3, COL3A1, COL5A1, COL5A2, CRABP2, DIPK1A, DPYSL3, EFNB3, EGFL6, FGF18, GDF15, GLT8D2, IGFBP7, LMF1, MMP11, MMP13, NABP1, NTRK1, OSBPL10, PDGFRL, PHTF2,
PIEZO2, PITPNM1, PRUNE2, PTPRCAP, RAB27B, RGS1, ROR2, SCUBE2, SDC1, SDS, SEC24D, SOX4, SPSB1, SUSD4, TRIB1, TTC23, TWIST1, UCP2, WT1, ZNF174

Set: PMC8136131-12950 2021 284 MOESM1 ESM.xls-vs IPF-45 Common Elements In Esomeprazole-DN And IPF-UP
Study: PMC8136131
